Organism: Homo sapiens
Source: Harmonizome dataset GO Biological Process Annotations
Set type: biological process
Association: gene-biological process associations from curated gene annotations
Measurement: association by literature curation

Genes (11):
MAP2K5, KLF4, ELANE, IL6, MUL1, C1QTNF3, APOD, GSTP1, MEFV, SIGIRR, F2RL1

Gene set: negative regulation of chemokine production
Any process that stops, prevents, or reduces the frequency, rate, or extent of chemokine production. (Gene Ontology, GO_0032682)
Link: http://amigo.geneontology.org/amigo/term/GO:0032682
